# PMC8616957-41467 2021 27270 MOESM4 ESM.xlsx-Sheet1-Supplementary Data 1 Differentially Expressed Genes FDR 0 05 edgeR Exact Test In MLL-AF4 infant-ALL Vs MLL-AF4 childhood-ALL KMT2A

Organism: Homo sapiens
Source: Enrichr library Rummagene transcription factors
Set type: gene sets mined from supplementary tables of open-access papers
Resource: https://rummagene.com/

Genes (565):
AADAT, ACAT2, ACBD3, ACBD7, ACOT11, ACRV1, ACSF2, ADAMTS9, ADCY9, ADD2, ADGRB2, AGTPBP1, AIG1, AK4, AK4P3, AKAP12, AKR1C1, AKR1C2, AKR1C3, AKR1C4, ALS2CL, AMZ1, ANKRD27, ANKRD55, ANKRD6,
ANKS6, ANLN, ANXA2R, APOBEC3B, APOBEC3D, APOBEC3F, APOBEC3G, APOBEC3H, APP, ARFGAP3, ARHGAP11A, ARHGAP20, ARHGAP23, ARHGAP31, ARHGAP32, ARMCX2, ARNT2, ASIC1, ATF5, ATL3, ATP1A3, ATP6V0A2, BAG3, BARD1, BCAR3,
BCL6B, BEND4, BGN, BLM, BMP3, BMP6, BMPR1A, BNC2, BPGM, BRCA1, BRI3BP, BRSK1, BTBD6, BTNL9, C1RL, CABLES2, CACNB1, CAMK2N2, CAPG, CAPS2, CASZ1, CBR3, CBX5, CCDC141, CCDC149,
CCDC15, CCDC150, CCDC74A, CCDC74B, CCDC81, CCND2, CCSAP, CD1D, CD244, CD34, CD4, CD52, CD69, CD7, CDC25B, CDCA5, CDH23, CDH4, CDK2, CDK20, CDK5RAP2, CEBPD, CEBPG, CELF5, CELSR2,
CENPI, CENPL, CENPN, CEP112, CEP128, CEP131, CEP250, CEP55, CEP72, CEP85, CERCAM, CFAP61, CHD5, CHPF, CHRNA3, CHST3, CHST5, CHST6, CHTF18, CIT, CITED4, CKAP4, CKAP5, CKS1B, CLDN5,
CLEC4E, CLSTN1, CLSTN2, COL19A1, COL6A3, COL7A1, COPZ2, CPAP, CPS1, CPVL, CR2, CRACR2B, CREB3L3, CYB5R2, CYGB, DACT1, DACT3, DAGLA, DAPK1, DBH, DCLK2, DDIAS, DDO, DENND1A, DENND5B,
DESI2, DNAH10, DNASE2, DPEP1, DPH1, DPH6, DPPA4, DPY19L1, DTX4, DYNLT3, ECE1, ECT2, EFEMP1, EGLN3, EHD3, EID3, EIF4E3, ELK3, ENAH, ENPP1, EPB41L1, EPM2A, ETNK2, EXPH5, FABP5,
FABP5P3, FAM171A2, FAM222A, FEZ1, FHOD3, FKBP10, FKBP6, FLNC, FMNL1, FN3KRP, FSD1, FUOM, GAB1, GABRD, GAD1, GADD45G, GALNT12, GALNTL6, GCLC, GCLM, GCSAM, GEM, GGT7, GJC1, GNB1L,
GNG11, GPR162, GPR18, GPR19, GPR27, GPT2, GREB1, GRIP1, GRK5, GSAP, GTF3C5, HAAO, HBE1, HDX, HES6, HHIP, HIRIP3, HLTF, HMGA2, HMGCS1, HOXB3, HOXB4, HRK, HS3ST1, HS3ST4,
HUNK, HYI, ICAM2, IGF1R, IGF2BP1, IL13RA1, IL1R2, IL27RA, ILDR2, IMPG1, INCENP, INPP5J, INSIG1, INSM1, IQGAP3, IRAG1, IRX1, ISG20, ITGB8, ITPR3, JMY, JPH2, KCNIP3, KCNJ16, KCNMB2,
KCNN1, KHDRBS3, KIAA1549, KIF17, KIF18A, KIF18B, KIF21A, KIF22, KLF11, KLF8, KLHL13, KLHL25, KLHL34, KLRC4-KLRK1, KLRG2, KLRK1, KNDC1, KYNU, L3MBTL4, LAMB2, LARP6, LCAT, LCP2, LGR5, LHX3,
LIPC, LMCD1, LMTK3, LPAR1, LPCAT1, LRP11, LTBP2, MAML2, MAN1A1, MAP3K9, MAST1, MATCAP2, MDK, MEX3D, MFNG, MID1, MMRN1, MPEG1, MRC2, MSI2, MTMR11, MTSS1, MXI1, MYH10, MYL9,
MYLK2, MYLK3, MYO18B, MYO6, MYRIP, NAALADL1, NCAPH2, NCF2, NEDD1, NEGR1, NEIL3, NEK6, NEMP1, NEMP2, NEURL1B, NFATC4, NFIB, NID1, NIPA1, NLGN4X, NLGN4Y, NLRC5, NMT2, NMUR1, NOS3,
NPAS1, NPDC1, NR2F6, NR5A2, NRSN2, NUCB2, NUF2, NUP210, NYNRIN, OGN, OLIG1, OPHN1, ORC6, OVCH2, P2RX7, P3H4, PAK4, PALLD, PARD3B, PARD6B, PARPBP, PARVB, PAWR, PDGFD, PEAR1,
PELI3, PGBD1, PGBD2, PHF19, PHLDB2, PIAS4, PIEZO2, PIK3IP1, PIM3, PLAG1, PLCXD1, PLEKHG4, PLK4, PLXNA2, PMEPA1, PNMA1, PODXL, POMGNT2, PPM1E, PPM1F, PPP1R3B, PPP1R9A, PPP2R5C, PREX1, PRICKLE2,
PRKAR2B, PRL, PROK2, PRR29, PRSS21, PSD, PSMC3IP, PTH1R, PTH2R, PTPRB, PTPRF, PTPRK, PTPRR, PURG, PYGO1, QPRT, RAB11FIP5, RAB21, RAB39B, RACGAP1, RAD9B, RASL10B, RDM1, RECK, RECQL4,
REEP2, RFC5, RGL1, RGMA, RGP1, RGS10, RIF1, RMDN2, RNASEH2A, RND2, RNFT2, ROBO1, RORB, RPA1, RPL18, RPL22, RPL29, RPL37, RPL7A, RPS3, RPS7, RRAGD, RSRC1, RTKN2, RTN2,
RXFP1, S100A16, SALL2, SARDH, SARM1, SASS6, SBK1, SCARF1, SCCPDH, SCN8A, SCT, SDC1, SDSL, SEC11C, SERTAD2, SGIP1, SGK1, SH2D4A, SHANK1, SHANK3, SHCBP1, SHOX2, SHROOM1, SKA1, SKA2,
SKIDA1, SLAIN1, SLC12A4, SLC1A4, SLC25A37, SLC30A3, SLC30A4, SLC34A2, SLC39A8, SLC41A2, SLC6A6, SLC7A3, SLFN11, SLFN13, SLITRK6, SMC1B, SMC2, SMOC1, SMPD4, SMYD3, SOCS7, SP3, SPAG1, SPAG16, SPAG5,
SPEG, SPINT1, SPPL3, SPSB1, SPTLC3, SRC, ST14, ST3GAL6, ST8SIA5, STAG3, STAP1, STAR, STK3, STK39, SUDS3, SULF2, SYCE2, SYN1, SYNM, TBC1D9, TBX1, TCFL5, TENM1, TFAP2C, TFR2,
TGFA, TGFB2, TGM2, THBS1, THEM6, TIAM1, TIGD3, TIMELESS, TM6SF1, TMEM100, TMEM116, TMEM154, TMEM38B, TMEM64, TMEM65, TNNT3, TONSL, TOX2, TP73, TPO, TPRG1, TRAIP, TRIB3, TRIM37, TRIM72,
TRO, TROAP, TSHZ2, TSPAN7, TTC9, TUBA1B, USP49, USP51, VANGL1, VAT1, VPS35, WDR27, WDR62, WFS1, WSB2, WWTR1, XKR5, XRCC1, YBX3, ZBP1, ZBTB16, ZBTB8A, ZDHHC21, ZDHHC9, ZEB1,
ZFAND1, ZFP36, ZFP92, ZGRF1, ZMAT3, ZMYND8, ZNF354C, ZNF367, ZNF384, ZNF418, ZNF462, ZNF488, ZNF521, ZNF827, ZNF853

Study: PMC8616957
